Organism: Mus musculus
Source: miEAA, miRTarBase mature

microRNAs (6):
- mmu-miR-466i-5p
- mmu-miR-574-5p
- mmu-miR-466k
- mmu-miR-466l-5p
- mmu-miR-804
- mmu-miR-466d-5p

microRNA set: Gm5615
